Actinidia eriantha: curated Gene Ontology annotations
Source: UniProt-GOA
Evidence codes: EXP inferred from experiment; IDA direct assay; IEP expression pattern

acyltransferase activity (molecular function, GO:0016746)
- AT9 (Alcohol acyltransferase 9): enables, IDA PMID:21450321

carboxylesterase activity (molecular function, GO:0106435)
- CXE1 (Carboxylesterase 1): enables, EXP PMID:17256879

alcohol metabolic process (biological process, GO:0006066)
- AT9: involved in, IDA PMID:21450321

fruit ripening, climacteric (biological process, GO:0009836)
- AT9: involved in, IEP PMID:21450321

response to ethylene (biological process, GO:0009723)
- AT9: involved in, IEP PMID:21450321
